Organism: Homo sapiens
Source: GenCC gene-disease validity submissions

Genes (1):
- ALX4 (ALX homeobox 4): strong (autosomal dominant, PanelApp Australia) PMID:22829454 PMID:34586326

Disease: craniosynostosis 5, susceptibility to
Identifier: MONDO:0014232
